Organism: Homo sapiens
Source: Harmonizome dataset PFOCR Pathway Figure Associations 2024
Set type: pathway
Association: protein-pathway associations extracted from figures in published literature
Measurement: association by literature curation

Genes (9):
AR, CALY, INS, MAL, MT-ND1, NANP, NNAT, OTP, RAN

Gene list: PMC2723150__F1
Eukaryotic gene expression is controlled by multiple mechanisms, and its regulation is central for physiological responses to extracellular and intracellular signals (Pathway Figure Optical Character Recognition, )
Study: PMC2723150
Link: https://pfocr.wikipathways.org/figures/PMC2723150__F1.html
